microRNA set: positive regulation of interleukin-6 production (GO:0032755)
Species: Mus musculus
Database: miEAA, GO Annotations mature

microRNAs (1):
mmu-miR-144-3p
